# BCLAF1 (BCL2 associated transcription factor 1) (part 1 of 3)

Organism: Homo sapiens
Source: TFLink, small- and large-scale evidence

Targets (10153):
PLEKHF2, GCNA, CPNE2, TPK1, TGFBRAP1, ZNF518A, MITF, TSTD2, VPS52, CDC42EP3, GMPPA, KRAS, ZSCAN32, MED16, ZBTB25, PSMB1, SYNJ2BP, BNIP2, RANBP1, KMT2B, DLGAP5, C1orf174, PARD6B, BLOC1S1, KIF18B,
RSPH3, HAGH, EFNA3, ARMC1, RANBP2, C1GALT1C1, PXDC1, ZWINT, MVP, NCOA1, IGHA1, MAPK14, TDRD10, TAGAP, GDF9, URB2, SLC30A9, TTC21A, POPDC2, PPP1R12A, LACTB, SPECC1L, USP30, UQCC2, RAB30,
HDLBP, NARF, IRF9, PPM1D, NEDD4L, CDK11A, CAAP1, IFT46, CIDEB, STK11, FAM120A, SH2D7, TMED10, HAUS4, PLA2G12A, NUDT9, HUS1, XBP1, PPP1CA, MYO1E, GMEB1, ICAM5, ARHGEF7, MCAT, ERH,
EHMT2, GPATCH8, KIF18A, SLC26A11, METTL22, ZNF3, STMN3, SLC25A20, ZNF668, DHX15, RTCB, RBBP4, MRPL53, GPD1, EFHB, CBLB, TRAF3IP3, RASSF2, SAMD4B, GAR1, SLFN5, KAT7, FBXO21, NFKBIL1, RRM2,
CCDC82, APBB1, ATXN2L, WDR81, ATG9A, PSMA1, VAMP4, FLVCR2, FANCL, SHFL, ACOT11, LYSMD3, TNFSF9, ZPBP2, ITPA, ARL6, NCR3, CAMP, DPH1, NHP2, MOB3C, ZSCAN9, POLDIP2, PSCA, PTPN13,
CEP128, VGF, TPM2, BTK, HMMR, RRAD, STAT5A, LEO1, IRAK1, NELFA, KAT14, ERVK3-1, SUPT5H, YLPM1, UBE3A, U2AF2, KLF16, MET, DLX3, SLC35A4, AFF4, SGPL1, RBM28, ATP8B4, GCFC2,
PRADC1, ANKMY2, PGP, WIPI1, DZANK1, TAS2R14, ZNF839, HMGN1, ATL1, CDK4, DHX37, ZMAT1, CNIH2, GON4L, NDUFS2, FLT3LG, TRAJ18, PPP1R3D, ASNS, ANKRD46, WDR74, CAPN15, ZNF177, OR2AG2, ZC3H7A,
KBTBD7, ZNF277, SKP2, TAP2, HPCAL1, LXN, PUS1, MISP3, NFU1, PHKA2, LIN28A, PCDHGC3, KIF11, RUNDC1, TPRKB, DSCAML1, MX1, YJU2, HAS2, B4GAT1, GPR82, MDN1, STRA6, APRT, TBP,
SOX6, SQLE, ARHGDIG, DOCK11, ZNF280C, LBR, TEX10, PKHD1, NDUFV3, HJURP, VRK2, ZNF891, NDUFS7, STEAP1, SLC14A2, NGDN, CDH17, ZBTB6, KDM3B, KCNE2, LMAN2, FCHSD1, GALNT12, FAM76B, SGMS1,
ANKRD24, OTUD6B, DCAF16, HDAC7, ZNF774, ZNRD2, TEX22, UBQLN2, BLM, SSRP1, SLAIN1, PELO, HEMK1, TREX2, ZNF491, KIF13B, NGRN, ANAPC13, GH1, KRTDAP, PRRX1, YWHAB, AGPAT5, ALMS1, MDP1,
MPEG1, ZNHIT6, PSMF1, IGHE, USH1G, TAF1C, BIRC3, PRDM2, NR2C1, USP8, NDUFS3, ELOF1, RPL18, SRCIN1, MBOAT1, PIP4K2A, KCNMB4, CCDC51, COL16A1, PLCD3, ACY1, LEMD3, FGF18, HASPIN, DCPH1,
LSM4, TXNIP, MOB4, KCNS2, SMNDC1, BMP8A, IDE, SCYL3, NSMAF, PRRT2, ATP11A, SETDB1, PHPT1, DDX47, SWAP70, PCDHGA10, KLHDC4, LIN7C, RERG, MSRA, MLEC, COPS8, ZNF512, SERF2, TMEM185B,
TMEM260, GATA3, SLC22A11, DNAJC2, TMEM203, SPPL2B, RPIA, CFAP69, HRK, ISY1, ADSL, SLFN12, ULK3, PSMD5, TOPORS, SPIRE1, ERCC3, PKN3, AVEN, TEX48, ENOX2, LEMD2, CWC22, ERO1B, SACM1L,
CMC1, CIRBP, PHF2, VKORC1, TSFM, LIAT1, CEP55, RPL36A-HNRNPH2, CCDC7, ZNF620, DQX1, RHOH, CWF19L1, CRIP1, FAM161A, LURAP1, TK1, SLC17A7, MERTK, XPR1, TRAJ34, TPP2, LYAR, SPI1, EEFSEC,
RMI2, ZDHHC21, TRIB1, MTA3, AP5B1, HACE1, RFNG, CENPA, CCL3L1, HMBOX1, EZH2, KATNAL2, ACSL4, SNAI2, ZSWIM9, CCZ1B, TRIOBP, GXYLT1, ULK4, CRIPT, GGACT, NEDD1, LIPC, TRAPPC2, WNK1,
MST1, LRIG1, GPR37, MARK4, WDR19, SLC16A10, RAPGEF6, PPTC7, MOGS, ESRRA, ZNF582, ITGB2, NRP2, DND1, ZNF766, HDDC2, LRRC41, RPAP3, CCDC142, ARFIP2, HNRNPDL, LYPLA1, STAG1, ZFP69, CLCN7,
BABAM2, ABHD11, ITPRIP, DDX3X, CORO1B, WDR12, FBXL12, ATXN10, CTDSP1, TASOR, SFMBT1, ZNF644, TOB1, DRG2, STRADA, HBD, EIF2B4, KDM4D, ADRA1A, SLC16A6, RPAP1, MTERF4, PHLDA3, FRS2, UPF3B,
PRR3, DUSP11, NNT, TMED1, C2CD2, HES1, TOMM22, OGG1, AFTPH, SLC18B1, PDE7A, C8orf76, CHID1, HNRNPC, TM9SF4, EPB41L2, MRPL46, SEPTIN9, MYO19, DIABLO, DET1, PPP1R35, TCTA, WWC1, C19orf25,
RNMT, SYNE2, KLRK1, CSRP2, HEPACAM2, STRN3, ELAVL1, NCR2, DNAJC16, TMEM130, TEX54, HSDL2, LRBA, RB1, SRSF5, ZNF622, MOB3A, LEFTY1, SYNJ2BP-COX16, CCDC88C, FKTN, SOS1, NKAIN2, PILRA, SNIP1,
KARS1, ABCB10, TMPO, ZNF496, ANXA5, RIPK2, STMP1, DHCR24, VDAC2, KCNK1, ADAM8, AUTS2, MIS18BP1, MED15, GSTP1, RASSF5, SRSF7, RAC3, ORC1, COMMD3-BMI1, SLC2A4, CLSPN, GAL3ST4, CFAP61, TOMM40,
LDB1, FHIT, LRRC23, MTIF2, CDKL2, TRMT2A, SLC26A4, AAAS, SLC43A2, UBP1, WDR24, NSUN5, WBP1L, SLC25A25, ST8SIA6, MAP2K6, TMPPE, CORIN, HAMP, DCP2, GEMIN7, TIGD7, KLHL42, STAM, HNRNPH2,
BNIP1, STAT5B, TMTC2, HNRNPF, RASGRP3, TMEM201, CFAP58, TENT2, SRRD, KCTD17, RPS17, JUND, YES1, UCHL5, ARHGEF12, INAFM1, GRAMD1C, ACAP3, RXRB, PTTG1IP, SINHCAF, NR2F6, PPM1M, STX16-NPEPL1, ADPRM,
CCHCR1, CHMP4A, ZNF558, CES2, ARHGDIB, APOC2, SNRNP200, DBF4B, ST3GAL1, FTL, TRAJ23, ACTMAP, CHRAC1, RECQL, RRH, KLHDC9, MIA2, MED10, NT5C2, FAM149B1, AIFM1, DNAJC19, THAP9, TCEANC, RILP,
ECHDC2, ZDHHC24, PIK3CD, SOX12, TMEM169, EHMT1, RBIS, ADH5, BRCC3, SLC66A3, CDKL4, CDC42EP2, USP47, HNRNPM, PRKD2, BRMS1L, DDAH2, ZC3H3, SMDT1, CAPZA1, MAVS, PDIK1L, ZNF33A, ZBTB44, ARL6IP6,
UMAD1, DUSP7, KRIT1, ZNF600, MIER1, PPP1CC, GMPR, HRAS, UBA3, E2F7, KBTBD6, ASB7, TRABD2A, EPHX1, DNAAF1, GPR146, RAD51AP1, H2AC18, EFCAB14, KRTCAP2, MAP7D1, SORL1, CAV1, CLIC4, WDR11,
LRRC3C, NUP88, CUL4A, IFI30, GTPBP1, PSRC1, TMCO4, RRP7A, TUBB, MAB21L3, CMTR1, BCAS4, FAM117B, SLC25A14, TAF1A, FAM174A, ERBB2, NINJ2, PTBP3, TBCE, GLDC, GPR35, METTL6, PQBP1, ASPM,
HSPE1, SPATA2, RWDD1, ZC3H12A, ZNF213, VEGFA, C1orf53, MAN1A1, HAAO, CCDC14, ZNF775, GAA, NEU3, PIDD1, NUDCD3, SH2D3C, RBM3, CAPZB, PTP4A1, MOB1A, STEAP3, PHF24, GPR21, TMEM14C, ZNF746,
RPL35A, ZPR1, ZER1, NEMP1, ZNF628, YME1L1, TDP1, AGAP2, CAMK2D, ZNF230, LUC7L3, SKP1, DIS3L2, NDUFC2, PSMA5, FHIP2A, HMGB2, BICRAL, CANT1, BCORL1, SSU72, PPM1F, PDF, ZNF20, GABRQ,
GMFB, SCNN1G, ATAD3B, ZNF791, TRAJ35, MBD5, IMMP1L, ATP6V1A, ODC1, TBC1D19, CSTF3, RAI14, NEIL2, TMCC3, GAB2, DMGDH, FXN, PIP4K2C, RAN, KDELR1, CBFA2T2, NHERF2, INPP5F, THAP3, BTAF1,
RTTN, GBA1, PNMA1, SRP68, SDC1, SZRD1, SRSF6, FSD2, WWOX, MYORG, SBK1, ERP44, TBC1D10B, GCH1, SEC14L5, NME4, KIF15, GCDH, NEDD8-MDP1, GRINA, KIAA0232, ZXDC, SNX5, STYX, FBXO11,
SLC35G1, ACTR2, C9orf43, VAMP7, RPL36, SLC45A4, TAGLN2, NFATC1, SLC35E2B, POMT2, COX7A2, ALCAM, ECSIT, CXorf58, ATP7B, ATP13A4, KCNQ4, RAB34, FEZ2, RPS19, JOSD1, DCAF7, SLCO2B1, ALDH3A1, ACIN1,
LRRC8A, CTXN1, SEC62, AMDHD2, C15orf62, B3GLCT, DNAJC5, SPTLC1, SPHK2, FSTL3, EFCAB7, VASH1, FUBP1, WDR75, CEP44, HOXA5, RBM22, WWP1, L2HGDH, ZNF567, CDYL2, FASTK, SIVA1, HOXC6, IARS1,
GPR132, PRPF40A, UBE2W, CBX7, CNPY3, BMPR1A, RND1, MAPK11, ITM2A, SRSF1, DMAC2L, IL18RAP, SLC31A2, ADAMTS9, DTD2, PLAG1, IL9R, FERMT3, MRPL55, ABCD1, CALCRL, CHMP6, DHDDS, NR2C2AP, CDC25B,
PACSIN2, MACC1, OTUD4, KIAA1586, BCL9, NEK4, CRYL1, PLA2G4B, PHKA1, TJP2, MIF4GD, DEF6, COG8, LRRC49, DLG4, ZSCAN16, DDB1, HDAC8, UBAC1, CCDC154, KLHL6, SEC22A, EXOC7, LAMTOR1, PRKCI,
RPS19BP1, CYB561A3, TAF10, FYRD1, PAG1, ZNF302, MSI2, ABI1, ZNF442, CD53, NIPSNAP2, CALR, AMIGO3, CNOT6, CKS2, IQGAP2, PPM1J, OST4, PGD, MS4A6E, DPH3, C9orf40, TMEM127, ADGRB1, PDCD2L,
TTC23, NUCB2, SFR1, ARMCX5, PCNP, C2orf92, MAPK10, BLTP3B, MCCC2, IL18R1, CHMP2A, ALKBH6, REEP6, SCAND3, FAM193B, RRAGB, PPCDC, PINX1, TRAJ31, FBXO45, TBPL1, CPSF2, FHOD1, ZNF283, MFF,
MORC3, WWC3, LRRC37A, NFATC3, R3HCC1, ITGB8, KCNA2, MAN2B1, FZD3, PHF5A, ZNF23, ARHGAP26, DNAJC28, IL10, BUD31, ZYG11A, IPO7, AASDH, VPS16, MCOLN3, ATP5MG, CYB5R5, UGCG, ARMC7, SLC25A16,
BRCA2, ATP5MK, KIF1C, ATP2C1, TSLIG3C, ASH2L, DENR, LIMK2, TBC1D9B, DEPDC1, PPP4R4, C22orf46P, SLC4A1AP, SCN2A, ATP5PO, SAMD10, CHST12, LZTS2, UTP14A, CORO7, IFITM1, RPS12, PRR7, RBM33, MED11,
MRPS30, MRPL33, RMDN1, CMPK1, TERF2, ZNF780A, SMC1A, IKZF4, MYBBP1A, ADCY3, RPSA, AMD1, RABEP2, TMTC3, EID1, CLDN16, POR, RPS28, KNTC1, NHLRC1, TNNI3K, PTPMT1, PANO1, ASPHD2, CST9,
HOXA1, ZNF32, UQCRQ, NFX1, TIGD4, GIN1, FNTA, GNGT2, IL1R1, CCL3, EIPR1, PPEF1, EIF2AK1, TOPBP1, PLEKHA6, EMC7, ATRAID, MRPL21, RELA, RNF4, SP1, SCAMP4, IFT22, MYPOP, OTUD7B,
CRYZ, NEURL2, TMEM266, VPS28, DDX10, CHST14, FLYWCH1, IER3IP1, ZZZ3, RFWD3, G3BP2, PRDX2, GINS4, THBS3, SPAG8, PLEKHA8, NCEH1, TLE5, DNAH10, KIF26A, TSPAN14, GABPB1, TARBP1, SPCS1, TRBJ2-5,
SOCS3, RABAC1, GMIP, ADORA3, TTC23L, SOX15, BAZ2A, TTC27, CD28, NUP153, NFKBIA, DENND2C, BORA, PRPF38B, ICAM2, POC1A, MS4A14, YWHAE, MCM9, GOLGA3, CTH, ANTKMT, ENTPD7, KMT5C, CFAP141,
GMNN, CCDC167, CLN3, TAF9, SPC24, PRRC2A, ECH1, ODAD1, CASP10, TNFSF12, ZBTB38, PMCH, SOS2, DBR1, ZNF587B, PLEKHM3, PRKACA, NCDN, DNAJC30, MRPL16, ATXN3, TMCC2, GGT7, JRK, BCL11B,
ARHGAP4, WDR90, NUB1, SLC4A2, PSMD8, USP19, PACC1, ZNF287, MRPS24, ZBTB37, TMEM237, MEMO1, CRIPAK, TRGV1, BAG6, TNRC6C, C5orf15, SHLD2, SPOP, RPL19, POLE4, ARL10, CCNL1, DACT3, TRIM24,
BTBD6, MARCHF4, ZNF254, TPT1, ARID5A, TRAPPC6B, SLX4IP, ERICH6, NTHL1, METTL13, RNF13, ENDOD1, GPS2, TEFM, RINL, TRMT112, ABRAXAS2, TRMT11, FBXO10, CARD19, NUDT5, DNAH8, TOMM5, ZNF502, LRRC43,
MAFA, KPNA3, TRAF3IP2, ASB3, MISO1, BRD4, PCSK7, ZNF414, GSPT1, KIF3A, MRPL52, DNAJC14, TXNDC5, FOXRED2, MPHOSPH6, MAZ, SZT2, C12orf57, NTAN1, GSDMD, LZIC, AP4B1, TTF1, MKRN3, TSNAX,
POLR2A, LCK, OSTF1, CYBA, TLCD1, EDN1, RPL10A, SEPTIN2, RIN1, SP4, PYGB, CEP95, PHOSPHO1, MGLL, MESD, CSGALNACT2, ARID4B, TM2D1, NECAB3, CARINH, RPS23, ROCK1, ZNF548, PPM1H, CYBC1,
DHX58, HCST, ZNF621, ZNF623, NWD1, ZNF805, REM2, PPFIA4, CIZ1, IFNGR1, POLQ, STARD3, C4orf36, BHLHE41, GPC2, UBQLN1, ZNF419, SLC41A2, CDC42BPG, HNF4G, SLC16A7, DDX46, DIPK1A, TRDV3, AREG,
TTC4, SEC22B, NIM1K, NUP155, GNA15, PXT1, TCEA2, DDIAS, HCFC1R1, VPS13C, WDR59, C11orf91, DOCK8, HDDC3, GRIK4, NT5M, INTS2, PRR18, TPP1, SLC7A1, OSBPL3, RAB2A, CCDC106, RBM38, CCDC15,
EXOC2, CPLANE1, TOP2A, GSK3A, CDNF, LSM8, PCBP4, ATF5, ABHD1, MDH1B, TRAJ27, KHDC4, TPM4, SPEF2, RBMX, ABHD5, NEK8, WARS1, EXO1, SS18L2, SEC23IP, CDS2, ERCC5, SNW1, ADD1,
SLC6A16, CELSR3, SNX12, SUMF1, SSH2, CNST, ITPRIPL1, TMEM87A, CDV3, AFG1L, FXYD5, PLCL1, CACYBP, PDCD4, RESF1, SLC6A6, RAD9A, LMBR1, FLOT2, UBA1, RMC1, SPATC1, CD300LG, SPATA17, CORO1C,
NOP14, APOO, SPICE1, FAM50B, ABCD3, TGIF2-RAB5IF, NUP107, DBF4, TMEM198, AGFG2, KIAA1191, PPID, FFAR1, MZT2B, KLF2, CDKN3, HDHD2, HSPA1L, THAP12, ZNF226, DPP4, ANKHD1, GLS, MAT2A, GET1,
TMEM256, METTL26, MRPL12, SLC35F1, NOTCH4, CCDC62, EXTL3, PTGER4, SANBR, PHLDA2, UBTD2, ERCC4, PLAA, GALNT10, FOXM1, ADAMTS3, GUCY1B1, LIMS1, SLC2A8, IGSF9, S100A11, COPG1, CNTF, PDE6D, KRT10-AS1,
TCHP, AP5Z1, DXO, PSPH, SAR1A, KIAA0825, SV2B, ORAI2, TPD52L2, PINLYP, SNAP47, CHST7, H3C1, RAB9A, TASL, TEDC2, GOT2, SGO1, RCAN1, ARPC5L, DHRS1, ZNF264, AKAP13, SMYD5, CCDC24,
PIK3IP1, FBXW7, MCUR1, CENPF, AHSA2P, SLC27A4, DHX38, ZNF250, ARV1, C11orf65, MTHFD2, CREB3, STAT1, ANKRD42, PPP1R12B, GMCL1, TMTC4, POGLUT1, COA1, USP11, TMEM168, GZF1, MMS22L, CARMIL1, PRRC2B,
UFD1, TTC14, IL4I1, TOP3B, GIMAP1, GNB2, HCK, CNPPD1, KDM6B, SLC35A2, USF1, GTF3C1, TMEM42, DRC12, HNRNPK, CCDC87, AANAT, CD19, PHIP, BARD1, LRCH4, PPP1R16A, TRAPPC12, ATG16L1, ZBTB26,
SLC35D1, EXT2, TMUB2, EEF1AKMT4, RAB11FIP2, ZNF514, ZNF425, IGLV3-32, TRBJ2-4, NDST1, TNNC1, RADX, USP31, SMIM8, FCRL4, FKBP2, SMIM1, TMEM229B, RPL21, ASF1B, EIF1B, DDHD1, TIPRL, QARS1, UFL1,
GNAI2, SAT1, MED14, TCP11L1, DNAAF8, HSD17B10, RPLP2, ZNF572, UBE3B, PKN1, MRTFB, ZNF503, TRBJ2-7, UBALD1, UTP6, ACD, HYI, ZBTB32, ING1, TTC16, NCBP2AS2, CFAP276, SPAG5, ATG16L2, IPO11,
THAP5, SNAPC1, SLC5A5, SIT1, ABL1, CCNG2, PDCD10, RPUSD1, RPL18A, PARPBP, EIF4G2, MGME1, FAM131A, GRHPR, DYNLT2B, FRG1, MATR3, CASTOR1, UQCC1, GNAS, SUCLA2, SIPA1L1, FOXP4, THAP10, DOCK4,
EIF3M, LMNB1, ZNF384, IGHD5-12, RNF138, EIF2AK3, GLCCI1, IL21R, EMC4, ARHGEF28, UROD, PIK3R1, HPS5, TMEM9B, ZSWIM8, ANXA4, PTTG1, ZNF624, KLHL20, EAF1, UEVLD, ABCF1, HINT3, TGFBR3L, GLIPR2,
PITPNA, ZNF575, ERI3, JMJD4, ILDR1, PANK1, HSDL1, CASP2, LIMD1, HSCB, NOP2, LSM11, TBC1D22A, CYREN, C11orf71, LRRCC1, TRIM52, ATG2A, C11orf68, NPL, HEXA, NAGA, EXD1, GBE1, IL12RB2,
ZNF562, BORCS5, LRRC59, CDC42EP4, C1RL, TBC1D2, FLYWCH2, ZBTB4, EXOSC3, MAPK6, RAD51D, COQ10B, PDAP1, FBRS, HOMER1, QTRT1, ME2, TRAJ57, FBXO48, IFNAR1, MTTP, YPEL5, SYT7, BRIP1, RHEB,
PLEKHH1, YWHAZ, VPS9D1, CELSR2, SEC63, KATNAL1, SERINC4, RIDA, EIF3D, FBN1, FAM53A, ZNF394, ESCO2, PTMA, EGR1, PITPNC1, SGCA, TIPE1, BOP1, ADCK2, CD63, PLCXD2, HENMT1, CIAO2A, CSRNP2,
NMUR1, APOA2, SMG8, CYFIP2, PIGC, FBXO38, CNOT10, RPS10-NUDT3, EFCAB5, RAB22A, BBIP1, KYNU, MCM7, CENPV, MAEL, EEF1AKMT1, PPA1, RPS29, NKG7, WDFY4, DCAKD, LMBRD1, CLNS1A, EGLN2, PSTK,
ELK4, SGSM2, IMP4, CENPH, ZNF433, ICAM3, FBXO43, BCL2L12, ZNF169, ZNF625-ZNF20, ART4, ZSCAN26, TRAJ50, TMEM170B, COA4, CHDH, DNAJB13, SNX11, SRSF11, LIN54, TIPIN, VARS1, HEATR3, SIGLEC6, CFAP418,
PAXBP1, CALM3, UPF1, IQGAP3, ANKMY1, DOT1L, PPP3CA, REEP4, HPDL, SGTB, RIN3, ZNF568, CPS1, APOOL, NDC1, METTL15, ERRFI1, GFER, DGKQ, EPRS1, ENDOV, RBBP6, HOXB4, NAPG, BNIP3L,
XKR9, PATL1, PRDX5, PIEZO1, NIPAL3, ELL, C5orf22, GNS, JMJD7, PSMA4, ZNF57, VPS11, IQCN, OSBP, RNF11, SNRPD3, HNRNPA3, HMSD, LDLRAD4, GJA3, CENPT, CEP68, ERLEC1, ANAPC10, HMG20A,
FAM220A, NAA40, CD99, ZNF324, SELENOF, CCDC83, FAM218A, MASTL, YJEFN3, ATXN7L3B, ZCCHC3, RIC3, CYP3A5, HEG1, MAP3K13, CNOT4, DYRK4, AP1AR, COL7A1, ARID5B, DYNLT4, MYCBP2, ERN1, CHD1L, CHMP1A,
C18orf21, ATP5MJ, TCEA1, OGFRL1, JTB, RAB27A, HMCES, RIPK1, TCTN3, PLEKHA3, KICS2, CCNQ, DCAF6, HERC1, UBXN2B, FAHD2A, RPL37A, RASGRP2, HAUS6, ODAD4, OBSCN-AS1, CCDC18, LEAP2, MVB12A, RBM43,
POLI, SLC10A2, HERPUD2, TTF2, STXBP4, XPO6, HSF4, MARS2, SMCR8, IL15, GTPBP4, WDR27, METTL18, PRDM4, XRCC5, TIMMDC1, DCP1B, GINM1, DPF1, IGLV1-47, NAE1, CITED2, MAFF, ABHD12, CDC23,
TARDBP, ABCG1, HSD17B4, H1-4, FUOM, KAZALD1, CTTNBP2NL, ZNF786, MTG1, IFITM2, SLAMF1, IGLV2-23, EXOC5, MARK2, UNC5C, COMMD10, EXOC3, OXLD1, PHF19, ANAPC11, NIPSNAP3A, PSMB2, APMAP, LYPD5, METAP1,
ASAP1, CASS4, GLS2, TBL1XR1, NUP133, PEX11A, MYEOV, PMF1, CTNND1, ASPHD1, PGRMC2, ZMYND10, GPRIN1, DYNC1LI1, PITPNM1, SLC25A42, TADA3, WDR55, HLA-DPA1, FYB1, ERAL1, SPRYD4, SPG7, ALG3, CSGALNACT1,
ZNF709, TANK, DNAJC22, CIP2A, PRUNE1, PCMTD1, KLF3, YAP1, PGBD4, MRPL18, C2, INSR, TSG101, INPP5E, MEGF8, PBLD, KIF9, PRORP, IFIT5, PEAK1, NEMF, CAPRIN1, GTSE1, PUDP, TENT5A,
NUP160, UBAP1, PLEKHG2, ZNF699, PHOSPHO2, GPRC5B, FADS3, CRYBG3, CMTM4, GSTZ1, ATP5ME, ATXN1L, FAM20B, VWA8, KIF1B, SPOUT1, NOTCH1, H3-3A, PTRH2, GOLGB1, SGCE, ACBD4, BCR, KAZN, AGRN,
MMD, ADSS1, KDM1A, ZNF687, POLA2, KMT2A, PFDN2, PFKFB1, TMEM250, MCFD2, S1PR2, PDZK1, UTP23, SCAI, CNOT12, GPI, MRPL11, POC5, CAPN14, PEDS1, PRMT7, ST8SIA4, HTR7, METTL9, PRR33,
KIAA0319L, RPL26, SBNO1, FBXL5, UBE2G1, MAU2, USB1, SUPT16H, LOC645967, PEX7, NRTN, HHEX, PLEK, ANKRD13C-DT, ANAPC5, PVRIG, TIAL1, HEXB, KRABD2, SYS1-DBNDD2, ENY2, DCUN1D2, NCF2, ZC2HC1A, GARS1,
LAGE3, RNF146, CCNB2, PDE12, PPP4R3A, SSR2, INTS10, TSEN2, ABCC4, RPS26, TAB1, SEZ6L2, IER3, UTP11, FGFRL1, HLA-DMB, PRPF3, NDRG3, SLAIN2, RANBP9, FAM117A, HBG2, PNPLA7, TMEM223, LY86,
AGBL3, OCSTAMP, CHPT1, CD80, DBNL, PIKFYVE, SLC12A2, SPIN4, PDE8A, ABCB6, MRPS2, DTX3L, ZNF525, WNK4, RNFT2, ZNF101, M6PR, LRRC58, ASB6, MRPS12, SEC14L1, CD2AP, SNRPB2, RNASEK, RPL34,
LMTK2, HAPSTR1, ARRDC3, RNF152, MED30, NUP50, GTPBP6, FASTKD5, PSMG3, LRP3, ACTL6A, DCUN1D5, FBXO36, MORN2, TEX53, CERT1, ASNSD1, RPL10, C10orf143, PCGF5, SMIM29, PTGES3L, SAPCD2, ZNF75A, COMMD8,
PDXP, MEF2D, UVRAG, PRNP, MRPL3, WDR73, HOOK3, SPECC1, MED12, NFXL1, STAU2, TRAJ59, ZSCAN29, SLFN11, BOLA1, ZNF827, ARIH1, REV1, FH, COPS4, C6orf52, SFTA2, POLD4, FEM1A, PATZ1,
ATP5F1D, EIF4A2, DNAJC25-GNG10, HBG1, AGO3, TET3, ANKUB1, GET3, PKIB, CCDC146, RAB3GAP2, SLC46A3, IRF2, SETD1B, DNAJB14, USP34, CFAP184, IDUA, SKIC8, ZNF212, ADARB1, KIR3DX1, ANO6, MAPK7, GPR156,
CRACR2B, ZNF34, TMEM59, EME2, FBXO22, TTI2, SETMAR, KCTD8, PIGY, CALHM2, ZNF536, STX16, CLTA, ADGRE5, ASCC1, ZNF426, MED28, DUSP16, LONP1, TAFA3, TTC5, ABHD16A, GNG2, CCDC102A, SNRPA1,
IL7, MUC1, NAXE, SLC29A4, INO80E, HECW2, INTS6, GALT, PDCD11, NDUFC2-KCTD14, TIGD5, FCF1, SERPINI1, POU4F1, ZMYM6, ACAA1, CHURC1-FNTB, LYRM2, FOXA3, CHMP4B, IL17RA, SOAT1, CENPS, ARID1B, BAD,
SEC61A1, LRRK2, PEX11B, ZACN, MYO18A, TUT7, TTLL6, FBL, UBALD2, BRD9, MAP2K4, SPAG9, BMP7, POLE, FHIP1B, VPS37D, ZKSCAN1, CHCHD10, CD84, SLC25A40, TRAF2, BIRC2, ATIC, GOSR1, C17orf75,
UBE2J1, SCNM1, ADHFE1, CNOT1, CEP350, MKRN1, EPSTI1, ATP5F1C, TYW3, ACOT7, CTNNB1, TFCP2, NDUFA2, TRPT1, CHD2, MTMR4, R3HDM2, CDK19, UTP18, SNRNP27, GPALPP1, MAP3K11, SASH1, GUK1, GTPBP10,
BMF, CYCS, ARHGDIA, DLL4, SMS, PIGO, ZCWPW2, SLC16A13, MRPS33, GLG1, LYL1, MRPL35, ARHGEF37, HSPA6, CDCA3, BAG5, TREX1, AVPI1, ZDHHC18, MMS19, PSMB7, REC8, KIF20A, RDH11, TMEM221,
ANKRD33B, DIPK2A, STXBP5, ZPBP, UIMC1, BIRC6, ACBD5, ZC3H4, GALNT3, CDK16, NELFB, GALNS, NAGPA, H2BC11, PIGG, ZMAT3, TRAPPC3, COX7A2L, ZGRF1, KANK2, TIGIT, KIAA1958, ARHGAP45, RHCE, APBB1IP,
EMP3, PGLS, ZNF783, TAF6L, KLHL23, ELOVL2, GTF3C5, CSE1L, NR1D2, ZMPSTE24, CLINT1, VMA12, WASHC5, TOX, NRBF2, CCR4, USP16, CHUK, C8orf44, VAV1, REX1BD, SAMD11, STIM2, IRF1, NOL12,
GEM, PDZK1IP1, SPCS2, NDUFAF5, CAND1, ANXA11, ARMC6, KIAA1549, PAXIP1, MARF1, SPG11, CARM1, IGF2R, TXNL4A, KIF27, TMEM8B, RC3H2, USO1, CDC73, UBE2E1, GPR137, SYNGR2, MCU, CTRL, ZNF638,
SPAG6, HDAC1, BCL6B, SYCP2, ZBTB12, BRCA1, WDR76, SAE1, UMPS, ANXA7, CDK5, NUDT2, RPP30, BCAP29, MICB, GATD1, ZNF268, TMEM116, TUT1, PPARD, POLD3, DLL3, CHKB-CPT1B, AP3M1, ATP13A1,
YJU2B, DENND1B, VNN2, SYCE2, ZNF439, TOB2, TULP3, ELP6, VWC2, EIF6, COPA, RPL36AL, ZNF609, RPL7A, MMP9, ZNF619, MOCS1, EXD3, H2BC13, HSPBAP1, ZNF785, GTF3C2, ZNF587, IFNGR2, THADA,
ITGAX, ZNF138, TADA1, SOAT2, PSD, DENND4B, DPY19L3, PIK3CG, CUEDC2, GAS7, UNC79, TRAJ21, TFG, PURG, LDAH, MTG2, NUP210, ZNF487, GAS2, TCF12, CCL22, CREM, ZRANB2, NUP42, DTL,
RGS12, AACS, SCRN2, CNP, TMEM102, GYPC, CDKAL1, RAB5IF, CA14, GMEB2, UBL7, ADGRB3, TMEM147, XRN2, KNSTRN, ATM, HAO2, PCNX3, TSPAN18, E2F4, MAML3, ARRB2, IK, PRPF4, TOLLIP,
STAT2, LPGAT1, LIN9, TAB2, RETSAT, HSPBP1, SNURF, MIA3, CLEC4C, GRAMD2A, BRAP, SETD3, RHOG, CTTN, CDC42BPB, AIMP2, BANP, STX3, ZNF547, OGFOD1, CCDC117, HTR5A, FAM120AOS, CXCL16, ZHX2,
HNRNPAB, TBC1D32, MILR1, STK36, SYT17, IDH1, LTN1, PLEKHJ1, PEX10, TASP1, TMX3, MAPKAP1, XXYLT1, ZFTA, EML3, RAB14, MCOLN1, RAB1B, SMURF2, FAM227B, NDUFA9, RLIM, TAFA2, SLC17A5, HERC5,
RPGR, DCTN2, CROT, CYLD, GSTM1, GSTM4, PSMD11, CLBA1, SYTL1, SCAF4, RPRM, SPAG1, DNAAF10, DDX25, CPSF1, DKFZp434P228, TUBA8, NMT2, NAA35, PPP1R2, ZNF830, SLC68A1, ACYP1, TRIP4, PPP2R5A,
RPL6, PCCA, NDUFS1, GNPTG, GPR160, THOC1, NOL7, PAIP2, SNRNP25, PXK, NRARP, EIF4EBP3, PEDS1-UBE2V1, SPIN1, GOLGA2, LRRC42, SRSF8, SRSF9, IFI44, ZMYND8, LSM10, TP53, PABPC1L, CTPS1, AHSA1,
CCDC69, TUBA4A, BCL2L13, GAPDH, PSMC3IP, NLRC5, AKAP9, H1-5, NAF1, TRAJ10, RAPGEF5, SYK, CEMP1, ALG14, GPSM3, MAEA, BCL3, LONRF1, ENTPD4, GOLPH3, BCKDK, XPO5, GGA1, EXOC3L1, DNASE1L3,
EPM2A, TICAM2, ACACA, C12orf42, OMA1, ISX, IL5RA, POLR3C, TMSB15A, PRRT3, GADD45B, SLIT3, SAC3D1, PDIA5, DEDD, TRAPPC1, ZBTB5, STK26, ZNF782, MICU3, MAMSTR, RBM7, PTAR1, SMPD2, VOPP1,
THAP4, GTF2I, HSPB9, VWA5A, IFT122, TMEM208, KCTD10, ZNF182, GLYR1, B4GALT6, MYBPC2, MGAT1, IL3RA, PHKG2, FAM222A, BIVM-ERCC5, ZNF669, TIGD3, SAP30, TESPA1, SPACA5, IGFLR1, UTRN, COL19A1, RECQL4,
SPPL3, VLDLR, ERV3-1, P2RY8, RPP25L, CSTB, KMO, LEFTY2, ZNF485, FLI1, KYAT1, SRRT, GTPBP8, P2RY1, UBA7, SNX18, DGAT1, ACKR2, TBC1D7, DAPP1, TMEM53, SCCPDH, UPRT, ABTB1, ZFAND4,
SHLD1, NOP9, VPS36, PER2, RNF123, KLHL17, ITK, ARPC3, SFSWAP, ZNF134, GOPC, BCL9L, HAX1, COQ3, UCP2, NIPAL2, PLXNC1, BATF3, ADAM15, COA7, ZNF221, RSRC2, DYNC1LI2, GRIFIN, LAMP1,
VPS51, TRAJ26, FOXK1, EPG5, HPS3, PLA1A, STK16, SRRM2, CEP57, FTH1, LRIG2, UBE2B, DSG2, NCF4, MACIR, SLC7A4, THRB, TFB2M, MEIS2, EIF5A2, SLC12A6, SNX19, RAP2A, ZNF133, TRADD,
PLXDC1, UXT, CYB5B, NOL6, CATIP, NRDC, C1orf185, TRPV2, ZMYM4, CDC7, TRBV14, MRM3, TIMM10, ZNF473, CFAP99, HMG20B, GM2A, POLB, ALDH9A1, TTC33, RAB4B, WDR47, TFEB, IFT80, ZNF605,
FZD8, TMEM70, RTN4RL2, MTO1, MED13L, HEATR5B, UPK2, RBM8A, DDX54, YARS2, TAX1BP3, NDUFB5, TOMM70, USP46, COMMD6, BCAS1, ADA2, FER, LRRC61, LAMTOR3, NME6, AZIN2, TAMM41, NBEAL1, ZBTB17,
TNFSF8, EIF2S3, CNIH3, MBD3, SOCS2, CASC3, ZNF816, WASL, CYB5R3, SLC39A9, ZBED5, FBXL18, ZNF24, FAM32A, ZKSCAN7, EPC2, TIGD1, GOLM2, KIF22, PLA2G2D, TEX2, ING2, RCN2, ZFP14, RBMXL1,
CD79A, DDX23, CPNE1, ZNF16, DDB2, TNFSF4, TRMT10C, PUS7L, IDH3A, URGCP, LRP5L, NPR1, THEM6, SKIL, COL4A4, MLF1, PRTFDC1, CRLS1, RPL11, LMLN, ING4, VPS26A, ME1, GPR141, TBC1D25,
TMEM268, H2AX, PHLDB2, TSEN15, H2BC18, SLC25A39, FMNL1, BANK1, MRPL57, EVC, S100PBP, B9D1, WDSUB1, RPP40, RGS1, ZNF195, LRRC14, TIMCC, PLD2, PGGT1B, ABCA7, ZNF764, SEMA4D, IARS2, AAMP,
LSG1, UBAC2, PIGV, ATP5F1A, TTC31, NUP210L, INPPL1, SEMA4A, TMEM128, UAP1, TMEM14EP, RPS15A, YIPF5, NOL4, RIBC2, NUP58, FAM89B, MRPL51, TCP1, ROBO1, CDC34, PARP3, FZD1, THUMPD3, CERCAM,
PISD, RPL32, STK32C, LRFN2, C2CD3, ZGPAT, DNM1, NR1H3, MPV17L2, ITPK1, MAP4, GPR171, PSMD9, TRIM56, DRC2, EDF1, FBXO7, ARL14EP, VGLL2, CACTIN, LPXN, DST, UBAP2L, VSIR, MRPL47,
POT1, PDSS1, USP37, NENF, SBNO2, SRP9, ABCA2, UTS2B, FAM168B, C6orf120, DEPDC4, HIGD2A, ZNF71, CCS, DECR2, TEC, DAD1, CHST11, VMAC, HOOK2, CCNJL, PRH1, KRABD5, GPR88, SECISBP2L,
KDM5A, HLF, JDP2, GPLD1, WRNIP1, ARL14EPL, POLR2M, DAO, SYDE2, TLR5, C9orf72, BCKDHB, TMEM9, SLC25A35, MNS1, DISC1, DCC, PLPP1, AIP, HSPA9, CLCN6, NR3C1, NOM1, EMSY, POLDIP3,
NOXA1, KRR1, CGRRF1, TRIM29, MELTF, RPS10, WIZ, FSTL5, TTC12, GPR157, CLEC7A, ZNF292, DDX21, CAPZA2, MDC1, GRPEL1, PRKAA1, ETF1, CTDP1, MYO6, SNRPB, SNUPN, GABARAPL2, L3HYPDH, FIBP,
RUVBL1, NAPRT, SLC39A7, FAM81A, EEF1AKMT2, MAPK1, ETS2, PHAF1, DELE1, ANKRD28, CHI3L2, FBXW11, CAPS2, LIPT1, SMUG1, TET2, EML5, MCCD1, KCND2, MTCP1, FRA10AC1, EEF1A1, CYTH3, HSF2BP, ZNF12,
NR6A1, MGAT3, HELB, TLE3, TMX4, NPHP3, TTC21B, STIL, HOXC5, CHCHD1, ATRNL1, MED26, CD93, RNF207, MOB1B, PEBP4, IFRD2, LNPK, PHB2, CSNK1G3, ATP5F1E, TRIM41, SSH3, ADAMTS6, ITPRID2,
SLC22A4, RASA2, NFYC, MTIF3, LDHA, MRPS21, PPIP5K2, CXCL12, CEP85, BLVRA, TRIM44, ATP2B4, ENKUR, TRDJ1, RBM15B, HEBP1, ACAD10, TMEM154, DUS3L, HSF5, H2AC21, SF3A2, AP1S1, DHPS, PHYKPL,
ZBTB41, PHF7, PCM1, NCAM1, SUMO1, PCBP1, FBXL19, KDM8, MARCHF3, ZNF581, CPEB2, MPP7, ESF1, PIAS3, LAT2, TMEM92, KPNA4, KBTBD3, BCL2, LRIF1, CA4, GMPS, AP1S2, HNRNPA2B1, IGLC2,
ENPP4, KCNC3, TXLNG, SNTB2, ALAS1, TRAJ43, OGDH, PI4KB, GRAP2, STOML2, SHISA8, FABP5, ERLIN2, MAP2, CUTA, RPP14, EIF5B, CNOT8, DESI1, UBE2R2, C16orf95, SH2D5, TGDS, ADGRF3, LIG1,
SCN9A, DDX1, CCDC134, DPM3, TLR6, GDE1, COA8, SETD2, SP3, RING1, PWP1, PEAR1, AARS2, BTF3, PPIH, ZBED1, UBL5, SF3B1, RUNX1, ST3GAL6, OSBP2, FGF7, ZNF670, TNNI3, ZNF610,
ITGB1BP2, RCHY1, ALKBH2, CCR1, CCDC77, CASP7, PPP2CB, TLE4, UBE2D4, CEBPE, NDUFA7, TSPAN4, LZTR1, RSAD2, CBFB, TRAPPC13, LYPLAL1, FBXO16, PGM2, CDIN1, SP110, SLC30A7, PTP4A3, METTL8, E2F3,
CDC42, NDFIP2, LYRM1, LAPTM4A, SCIMP, SENP7, PIWIL4, PLEKHO1, SELPLG, MYL12A, CZIB, GTF2H2C, COMMD1, AP3S1, BLCAP, EMP1, DUSP28, CLPP, AMN1, CCDC186, MVD, POP5, KCNQ5, DPP8, RPS3,
SF3B5, RSRP1, TRMT6, CASP8, MCCC1, TYW5, CSAD, C5orf47, PALB2, ALYREF, TMEM44, D2HGDH, CHST10, PIK3AP1, NDUFAF1, PDHX, ATG12, COX8A, ZNF551, TLL2, ARFGAP1, THUMPD2, RAD51, LYSMD2, CEACAM5,
CCDC191, RAB33A, PTS, CISD1, ZNF580, HIF1A, CTSC, ZNF497, CYB5R4, PDCD6IP, SYPL1, CEP120, GEMIN8, CNBD2, NCAPG, PC, ZNRF3, RRM2B, S100A2, H2BC26, HYPK, MAP3K3, TRAPPC11, CD300LB, ARHGAP18,
TRNT1, ZNF655, KDM5C, CNOT11, H2BC1, CWC27, AKAP8, CCT5, SKIC3, GDF15, ATP5MF-PTCD1, SUFU, IL34, CCNE2, CYB5A, CENPU, RFXANK, FOLR3, COXFA4L3, COG7, RNF220, TNFAIP3, RBM42, LMF2, BPNT2,
PDZD2, RNF7, KMT5B, TEX14, FZD7, PEX14, CLEC16A, DNAJB12, ZFP62, POLR2E, TIA1, TFE3, CCDC25, PRSS50, MSTO1, NPM3, TRBJ2-2P, ATP6V1G2, EAPP, USP48, NEK9, LRRC56, SRFBP1, GLUD1, ARL13B,
RXYLT1, TMEM79, RIMBP3, ZNF345, SCYGR10, OCIAD2, ZNF792, KCTD18, RTBDN, PIMREG, ZNF616, CD52, PEX6, MKRN2, PEAK3, PDCL, VPS50, RAB7A, CYC1, SPTBN5, LATS1, ESS2, DTWD2, CAMLG, CCDC71,
STX11, ZSWIM4, ARF3, MRPS26, BAG1, NUMB, TENT4B, USHBP1, APPL2, CHCHD4, DLGAP1, RCOR1, HORMAD2, PRPF38A, SH3BGRL, LRSAM1, AGO4, LENG8, CCNA2, PDLIM1, PSMC2, RNF25, LY75, NUDT4, RAG1,
JAKMIP1, EXOSC9, INPP5D, SIL1, ICE2, SLC7A6, LRFN4, C1orf52, MANF, ZNF337, CIB1, CCNK, NXN, EOGT, ZNF224, TFDP1, IL12A, UBE2D1, ZCWPW1, LUC7L, GSK3B, MIS12, ACAT1, TMEM234, FBXO4,
TVP23B, POC1B, GNG10, PAAF1, BIN1, MRE11, H1-1, CHM, SRXN1, FSCN1, BBS7, MSMP, RFK, USP51, OAZ2, BSG, SUV39H2, FOXS1, ABCA5, INO80B-WBP1, GABPB2, MRTO4, SLC49A4, GATB, RAB33B,
ANKRD26, PLEKHG5, RBM25, CEP152, BCOR, SEMA4C, MCAM, GSTCD, ZNF829, SPSB2, DBI, ZNF141, CNTFR, CDKN2A, PPP2CA, RANGAP1, EDN2, AHCYL1, CD40, SLMAP, PGK1, WDR18, PRRG4, MAGED1, MED29,
HLCS, HIKESHI, GGCX, TP53BP1, SMARCC1, NIPBL, OGFOD3, TRIM22, CNGA1, FOXK2, EDC4, NDUFAF3, ALDH4A1, KCNA3, ZNF784, C8G, WDR3, TRAPPC5, U2AF1L4, MBD2, ENO1, TMEM230, ARCN1, TULP2, PRKCB,
ATP2B1, BCAT2, TUBB4A, DNMT3A, XRRA1, TMEM183A, GGN, TRPC3, CTXN2, RGL1, DYNC1I2, DYNC1I1, HSP90B1, VASN, TMEM205, PRR5, CEACAM21, ALDH16A1, ZNF517, NFE2L2, MTERF3, RPL15, NR1D1, C2orf15, FOXH1,
PPM1B, NLRC3, ANAPC2, UBXN1, HMGB1, ATP5IF1, TUBB2A, GRWD1, YRDC, MRPL20, SPTAN1, WDR70, ITPR1, FAM228B, NTN1, FHIP1A, CBFA2T3, SLC35B1, ZNF692, INPP4B, DNAJB1, SPEF1, SKIDA1, FMO4, NID1,
SSBP4, TRIM71, DGKD, CBLN3, TMEM164, IRGQ, AHRR, MRPL54, HPF1, ZNF92, VDAC1, WHAMM, IL2RG, SMAD3, ZIC2, CFAP206, MPC2, RNF31, TRAJ11, RAD52, MAGOH, TRGV9, DDX5, AKIRIN1, LMBR1L,
C21orf91, FANCG, MSH4, MTF1, TICRR, INO80D, C19orf47, MRPS10, C17orf113, CCDC90B, AMPD3, PIEZO2, PIK3R5, MT1X, VPS35, SNX2, SLIRP-OT1, TSNAXIP1, AGPAT2, HLTF, THOP1, METTL4, DUSP23, CHD3, PGBD2,
SIRAL2, HLA-B, UBE2M, CD320, DLX2, TANGO6, SEL1L, GLCE, ATP5F1B, DEPP1, NME7, SNRK, USP54, CHMP2B, LRRC28, RBM39, ANO10, SCAF11, BBX, HGSNAT, TOP3A, GLUL, SPINDOC, ALDH6A1, IFT54
